# endothelial tip cell fate specification

Organism: Homo sapiens
Source: Harmonizome dataset GO Biological Process Annotations
Set type: biological process
Association: gene-biological process associations from curated gene annotations
Measurement: association by literature curation

The process involved in the specification of identity of an endothelial tip cell. Once specification has taken place, a cell will be committed to differentiate down a specific pathway if left in its normal environment. An endothelial tip cell is a specialized endothelial cell localized to the leading edge of an angiogenic sprout that senses extracellular signals and guides the directed growth of blood vessels. (Gene Ontology, GO_0097102)

Genes (1):
NRP1

Link: http://amigo.geneontology.org/amigo/term/GO:0097102
